Organism: Mus musculus
Source: Mouse Genome Informatics, Mammalian Phenotype annotations of single-gene genotypes

Genes whose perturbation gives this phenotype (1):
- Polb (polymerase (DNA directed), beta): Polb<tm1a(KOMP)Wtsi>/Polb<tm1a(KOMP)Wtsi>

Phenotype: abnormal lymphatic vessel topology
abnormal position of any component of the network of vessels that carries lymph around the body
Identifier: MP:0013841
Synonyms: abnormal lymph vessel position; abnormal lymph vessel topology; abnormal lymphatic vessel position; abnormal topology of lymph vessels
Parent terms: is a abnormal lymphatic vessel morphology
